Organism: Homo sapiens
Source: Harmonizome dataset TISSUES Curated Tissue Protein Expression Evidence Scores
Set type: tissue
Association: protein-tissue associations by integrating evidence from manual literature curation
Measurement: association by literature curation

Genes (18):
- SOCS1 (suppressor of cytokine signaling 1)
- LRR1 (leucine rich repeat protein 1)
- WASF2 (WASP family member 2)
- PCSK7 (proprotein convertase subtilisin/kexin type 7)
- AKAP8L (A-kinase anchoring protein 8 like)
- TCF7 (transcription factor 7)
- ILF3 (interleukin enhancer binding factor 3)
- TAOK3 (TAO kinase 3)
- APOBEC3G (apolipoprotein B mRNA editing enzyme catalytic subunit 3G)
- CCNT1 (cyclin T1)
- ZNF593 (zinc finger protein 593)
- JAKMIP2 (janus kinase and microtubule interacting protein 2)
- GLRX3 (glutaredoxin 3)
- SOCS3 (suppressor of cytokine signaling 3)
- GIMAP4 (GTPase, IMAP family member 4)
- SOCS2 (suppressor of cytokine signaling 2)
- SEPSECS (Sep (O-phosphoserine) tRNA:Sec (selenocysteine) tRNA synthase)
- NPM1 (nucleophosmin 1)

Gene list: t-cell lymphoma cell
A disease in which certain cells of the lymph system (called T-lymphocytes) become cancerous. (BRENDA Tissue and Enzyme Source Ontology, BTO_0001825)
